# 17598908-Table2

Organism: Homo sapiens
Source: Harmonizome dataset GeneSigDB Published Gene Signatures
Set type: PubMedID
Association: gene-PubMedID associations by PubMedID of publication reporting gene signature
Measurement: association by data aggregation

Genes (30):
AR, ARSD, CIRBP, CISH, COQ7, CPE, DDR1, ERBB3, FOXA1, FXYD3, GLUD1, GOLGB1, GSE1, H2BC21, HOOK1, HSD17B7, ICA1, KATNIP, MYO5C, NPDC1, PGR, POLI, RHOB, SLC1A4, SLC39A6,
TJP3, TOB1, TSPAN13, XBP1, ZNF91

Study: PMID:17598908
Link: http://genesigdb.org/genesigdb/signaturedetail.jsp?signatureId=17598908-Table2
